Set: Experimental Autoimmune Encephalomyelitis
Species: Homo sapiens
Database: Harmonizome dataset DisGeNET Gene-Disease Associations
Description: An experimental animal model for central nervous system demyelinating disease. Inoculation with a white matter emulsion combined with FREUND'S ADJUVANT, myelin basic protein, or purified central myelin triggers a T cell-mediated immune response directed towards central myelin. The pathologic features are similar to MULTIPLE SCLEROSIS, including perivascular and periventricular foci of inflammation and demyelination. Subpial demyelination underlying meningeal infiltrations also occurs, which is also a feature of ENCEPHALOMYELITIS, ACUTE DISSEMINATED. Passive immunization with T-cells from an afflicted animal to a normal animal also induces this condition. (From Immunol Res 1998;17(1-2):217-27; Raine CS, Textbook of Neuropathology, 2nd ed, p604-5) (Experimental Factor Ontology, EFO_0001066)
Link: https://www.disgenet.org/browser/0/1/0/C0014072
Set type: disease
Association: gene-disease associations curated from genetic association studies
Measurement: genetic association by data aggregation from genome-wide association and other genetic association studies

Genes (97):
A2M, ADAM17, AIF1, AKAP12, ANXA1, APOE, AQP4, BDNF, C3, C6, CACNA1B, CASP3, CASP8, CASP9, CAV3, CBLB, CCL1, CCL11, CCL2, CCL3, CCL5, CCR1, CCR2, CCR5, CD28,
CD4, CD80, CD86, CIITA, CNP, CPB2, CSPG4, CTSC, CX3CL1, CX3CR1, CXCR3, DAB2, ENTPD1, EPO, FGF2, FOXO3, GHRL, HAVCR2, HLA-DQA1, HLA-DQB1, HMGCR, IL10, IL10RA, IL12B, IL16,
IL17A, IL18, IL18R1, IL21, IL22, IL2RA, IL4, IL6, ITGA4, JAK3, LTA, MAPT, MBP, MDK, MMP2, MMP7, MMP9, MOG, NEFL, NFE2L2, NGF, NGFR, NTRK1, PDGFB, PDGFRA,
PDGFRB, PLP1, PPARA, PTGS1, PTGS2, PTN, QKI, RANGRF, RHOA, SHH, SIRT1, SLPI, SNCB, STAT4, TGFB1, TGFB2, TIMP3, TLR2, TLR4, TNF, VCAM1, VEGFA
